systemic primary carnitine deficiency disease
Drosophila melanogaster, Alliance of Genome Resources disease annotations

An amino acid metabolic disorder that involves defective proteins called carnitine transporters, which bring carnitine into cells and prevent its escape from the body preventing the body cannot utilize fats for energy.

Identifier: DOID:14365
Synonyms: carnitine transporter deficiency; carnitine transporter, plasma-membrane, deficiency of; Carnitine uptake defect; Carnitine Uptake Deficiency; CDSP; CUD
Parent terms: is a cardiomyopathy; is a muscular disease; is a Hyperammonemia; is a amino acid metabolic disorder
Evidence codes: IEA electronic annotation

Associated genes (6):
- CG4630 (uncharacterized protein): implicated via orthology, IEA based on SLC22A5 (Hsa), Slc22a5 (Mmu)
- CG6126 (uncharacterized protein): implicated via orthology, IEA based on Slc22a5 (Mmu)
- CG7458 (uncharacterized protein): implicated via orthology, IEA based on SLC22A5 (Hsa), Slc22a5 (Mmu)
- Orct (Organic cation transporter): implicated via orthology, IEA based on SLC22A5 (Hsa), Slc22a5 (Mmu)
- Orct2 (Organic cation transporter 2): implicated via orthology, IEA based on Slc22a5 (Mmu)
- SLC22A (SLC22A family member): implicated via orthology, IEA based on SLC22A5 (Hsa), Slc22a5 (Mmu)
